PSG8
Homo sapiens, Enrichr library BioPlex 2017

Set type: proteins that physically interact with the named protein or belong to its complex
Resource: http://bioplex.hms.harvard.edu/

Genes (37):
- ACOT9 (acyl-CoA thioesterase 9)
- ADGRV1 (adhesion G protein-coupled receptor V1)
- ANKRD46 (ankyrin repeat domain 46)
- CAPN2 (calpain 2)
- CELSR2 (cadherin EGF LAG seven-pass G-type receptor 2)
- CELSR3 (cadherin EGF LAG seven-pass G-type receptor 3)
- CPE (carboxypeptidase E)
- EOGT (EGF domain specific O-linked N-acetylglucosamine transferase)
- FAT1 (FAT atypical cadherin 1)
- FAT4 (FAT atypical cadherin 4)
- FRAS1 (Fraser extracellular matrix complex subunit 1)
- FREM2 (FRAS1 related extracellular matrix 2)
- GALNS (galactosamine (N-acetyl)-6-sulfatase)
- GFM2 (GTP dependent ribosome recycling factor mitochondrial GFM2)
- HLA-DPB1 (major histocompatibility complex, class II, DP beta 1)
- ITGA7 (integrin subunit alpha 7)
- LAMB1 (laminin subunit beta 1)
- LOXL2 (lysyl oxidase like 2)
- MCM8 (minichromosome maintenance 8 homologous recombination repair factor)
- MCM9 (minichromosome maintenance 9 homologous recombination repair factor)
- MEGF8 (multiple EGF like domains 8)
- MGRN1 (mahogunin ring finger 1)
- MKS1 (MKS transition zone complex subunit 1)
- ODZ3
- PDPR (pyruvate dehydrogenase phosphatase regulatory subunit)
- PEX7 (peroxisomal biogenesis factor 7)
- PSG1 (pregnancy specific beta-1-glycoprotein 1)
- PSG4 (pregnancy specific beta-1-glycoprotein 4)
- RBM45 (RNA binding motif protein 45)
- RHOBTB1 (Rho related BTB domain containing 1)
- SDF2L1 (stromal cell derived factor 2 like 1)
- SEL1L (SEL1L adaptor subunit of SYVN1 ubiquitin ligase)
- TCTN1 (tectonic family member 1)
- TUBB1 (tubulin beta 1 class VI)
- VWDE (von Willebrand factor D and EGF domains)
- ZMYM2 (zinc finger MYM-type containing 2)
- ZNG1C (Zn regulated GTPase metalloprotein activator 1C)
